Organism: Mus musculus
Source: Alliance of Genome Resources disease annotations
Evidence codes: IEA electronic annotation; TAS traceable author statement

Associated genes (3):
- Dnase2a (deoxyribonuclease II alpha): implicated via orthology, IEA based on DNASE2 (Hsa)
- Fancc (Fanconi anemia, complementation group C): implicated via orthology, IEA based on FANCC (Hsa)
- Nudt15 (nudix hydrolase 15): implicated, TAS (Nudt15<em1Maska>) PMID:31645647

Further genes annotated to more specific terms (2):
Slx1b Slx4

Disease: pancytopenia
An anemia that is characterized by a reduction in the number of red blood cells, white blood cells, and platelets.
Identifier: DOID:12450
Synonyms: pancytopenias
Parent terms: is a anemia; is a hematopoietic system disease
Child terms with annotated genes: Fanconi-like syndrome (2)
